# MP_ADIPOSE_TISSUE_INFLAMMATION

Organism: Mus musculus
Source: MSigDB 2026.2.Mm, Mammalian Phenotype Ontology

local accumulation of fluid, plasma proteins, and leukocytes in adipose tissue

Members (19):
- Ninj2 (ninjurin 2)
- Ddit3 (DNA-damage inducible transcript 3)
- Serpina3c (serine (or cysteine) peptidase inhibitor, clade A, member 3C)
- Prxl2a (peroxiredoxin like 2A)
- Sugct (succinyl-CoA glutarate-CoA transferase)
- Col3a1 (collagen, type III, alpha 1)
- Trp53 (transformation related protein 53)
- Scara5 (scavenger receptor class A, member 5)
- Retnlb (resistin like beta)
- Plaat3 (phospholipase A and acyltransferase 3)
- Rhbdf2 (rhomboid 5 homolog 2)
- Nlrp3 (NLR family, pyrin domain containing 3)
- Agpat2 (1-acylglycerol-3-phosphate O-acyltransferase 2)
- Lepr (leptin receptor)
- Osmr (oncostatin M receptor)
- Fam13a (family with sequence similarity 13, member A)
- Mc4r (melanocortin 4 receptor)
- Prkag2 (protein kinase, AMP-activated, gamma 2 non-catalytic subunit)
- Mta2 (metastasis-associated gene family, member 2)

Exact source: MP:0020386
